Organism: Homo sapiens
Source: miEAA, NPInter mature

microRNAs (2):
hsa-miR-138-2-3p hsa-miR-503-3p

microRNA set: NONHSAG024264
